Disease: retinitis pigmentosa 27
Species: Rattus norvegicus
Database: Rat Genome Database disease ontology annotations
Description: A retinitis pigmentosa that has material basis in mutation in the NRL gene on chromosome 14q11.
Identifier: DOID:0110397
Synonyms: RP27
Parent terms: is a autosomal dominant disease; is a retinitis pigmentosa
Evidence codes: ISO sequence orthology

Genes annotated directly (1):
- Nrl (neural retina leucine zipper): ISO from CTD; ISO from OMIM; ISO from ClinVar PMID:11385710
